Organism: Candidozyma auris
Source: Gene Ontology annotations
Aspect: molecular function
Evidence codes: IEA electronic annotation

Genes annotated directly: enables, IEA (4):
B9J08_002051, B9J08_002647, B9J08_002929, B9J08_000628

Genes annotated directly: contributes to, IEA (5):
B9J08_001141 B9J08_005341 B9J08_001305 B9J08_005042 B9J08_005053

Further genes annotated to more specific terms (23):
CJI97_000099, CJI97_005394, CJI97_005440, B9J08_002030, B9J08_000762, B9J08_003242, B9J08_001300, B9J08_003664, B9J08_002912, B9J08_004853, B9J08_000094, B9J08_005515, B9J08_004661, B9J08_001354, B9J08_003278, B9J08_004425, CJI97_002221, B9J08_005310, B9J08_005357, CJI97_004661, CJI97_004488, B9J08_000862, B9J08_005119

GO term: double-stranded DNA binding
Binding to double-stranded DNA.
Identifier: GO:0003690
Synonyms: dsDNA binding
Parent terms: is a DNA binding
Child terms with annotated genes: double-stranded telomeric DNA binding (1); mismatched DNA binding (12); ATP-dependent topological DNA co-entrapment activity (2); sequence-specific double-stranded DNA binding (10)
